Organism: Homo sapiens
Source: Harmonizome dataset TISSUES Text-mining Tissue Protein Expression Evidence Scores
Set type: tissue
Association: protein-tissue associations from automated text-mining of biomedical literature
Measurement: association by text-mining

Genes (377):
PDC PFN4 PDCL PFN1 PFN2 LOXL1 MS4A2 RNASE3 RENBP GUSB IGHE SIGLEC10 BIK SCP2 MRPL27 SLC5A8 CD63 CD4 CD79A AGPS ADH1A YBX2 ATP9B IL4 HLA-DRB5
ALK MATK AGK CHMP2A HRH1 GZMK EPX IL5 TTC6 ALB HLA-DRB1 SPARC CUL1 FOXP3 GNL2 PGM2 RPS16 CDIPT SPTSSA IGHV4-31 RCOR1 ISYNA1 CCL17 GNL1 RNASE2
RNASEH2A BOLL NELFCD SERPINA4 CHTF18 RBBP9 MSMB PIGC HCCAT5 IQGAP3 SS18L1 PMS2P1 SKP1 ICAM1 SNTN CHIA PHIP JUN CD80 ARMC1 HLA-DRB4 TTC1 FCER1A MIS18BP1 PPP1R14A
ETFA MCRIP2 NCAPD2 DHRS2 TPT1 MDH1 PTGDR2 DNAAF10 SRSF10 PTGDR CALM2 CALM3 TMA7 CALM1 STIL MGAM STX8 IQUB PTGDS ALDH18A1 ADGRG6 TSPO TGFB1 SDAD1 AP1M1
CD40LG MPO CCR3 RPL32 CMA1 TUBA1A EIF3H TGM1 ASIC5 SMR3B DNAH8 RBX1 CD86 CDSN MIOX ANAPC13 ASAP3 PSMG4 CCL22 ACP3 PTDSS1 RNASET2 MRS2 IL13 LTF
CSF2 LGR5 FCER2 WDR11 GSN IDH2 IDH1 ADH4 PI3 HLA-DRB3 CAP2 TBX21 ORMDL3 VIT HLA-DPB1 PIGY PSPC1 LSM1 CA8 DECR1 PIKFYVE TSLP GATA3 ESF1 COX5B
GLB1 ADH1B PGD DGAT2L6 BUB1B ADAD1 MRPL58 ZNF266 CD40 IL4R TXN MDH2 HM13 CCL11 ACAA2 HLA-C TSKU NFYC IL2RA ATP6V0B HLA-DQB3 SPTSSB HLA-DQA1 VMAC GSTM1
RPS3 CTLA4 LIN7A DNAJC10 COPS2 UGDH AUH GPI SERPINB6 MINK1 CSN1S1 TBPL1 PALD1 NTF4 IL7R SCGB1A1 TAC1 ALPP ADAM33 NSMCE2 FLNC ALPG LAP3 CD164 ALPL
CD19 PRKN IL10 MICU1 PPME1 SOD2 PPA1 SRSF2 TECR NCAPD3 PSMD13 RAB2A COX11 TESMIN CAP1 ME3 SYNE2 RGPD1 TMOD4 CALR CXCL8 SCAMP1 LAG3 GALE CCL13
PPT1 PRAMEF10 PSMG3 CD69 SLC25A18 PAPSS1 SFTPD SRM OMA1 F12 ADGRL1 FANCM NPLOC4 GPC2 ARHGEF16 HRK ACE GSTA2 CSNK2A1 MPZL1 STAT6 IL1B CSF2RB PHB2 PARM1
UQCRC2 PAOX RARA TNFSF4 EIF4A3 HSPA4 STAG3 MYB SAE1 CXCL10 PEF1 SMC5 H1-1 SDF4 UQCRC1 SNHG12 CTSA EIF2B2 ACO2 FEV GP2 ACAA1 GSTA3 HFM1 PRAMEF6
MYLK GSTA4 CLTA SHMT1 LYZ DAZAP1 GSTA1 MED28 SMC1B ZNF346 IL21R GOLIM4 LY6E MEGF6 GOLPH3 CD1D NEDD8 TSR1 ACTC1 ZNF410 DYRK1A GPR139 DERA CMPK1 EIF3F
DLX3 CENPA SLC27A5 DNAJC5 CFAP410 UBE2V2 A2M COLQ REEP5 HRH4 NEIL2 HMGA1 RAB11B NADK YKT6 GLYATL1 NDUFAB1 OR10T2 SLC35E2B CSMD1 USP4 PIGG MTSS1 ATP12A KIFBP
ATP4A ERG COPB2 STPG1 ATP5F1A ASIP EIF3E ARAF PURA LBR SACK1H CASS4 CYP4A22 RAB17 UBE2K FETUB PCK2 ACSL1 SEC24B TLR2 SENP6 HLA-DQB1 PCK1 TNF BSX
EXOC7 WFDC2 IL13RA1 ATP11A SCN3A PPBP CDH1 APRT DNAJC22 UGP2 PABPC1 KNG1 PEX1 CEACAM1 C3AR1 HLA-G EPRS1 CD68 EEF1A1 PVALB TLR4 PER1 NAA15 TNFRSF18 DEGS1
LSM4 WNT10A

Set: pollen
The structure into which a haploid microspore develops; contains a halpoid tube nucleus and two haploid sperm nuclei at maturity. (BRENDA Tissue and Enzyme Source Ontology, BTO_0001097)
